GO term: cytoplasmic actin-based contraction involved in cell motility
Species: Sus scrofa
Database: Gene Ontology annotations
Description: The actin filament-based movement by which cytoplasmic actin filaments slide past one another resulting in a contraction that propels the cell from one place to another.
Identifier: GO:0060327
Parent terms: is a actin-mediated cell contraction; part of cell motility
Aspect: biological process
Evidence codes: IEA electronic annotation; ISS sequence or structural similarity

Genes annotated directly (1):
- VIL1 (villin 1): involved in, IEA; ISS
